iron uptake pathway
Homo sapiens, Rat Genome Database Pathway Ontology annotations

Several systems are involved in the uptake of iron. They require the action of ferric reductases as the form of iron crossing the membrane is the ferrous Fe(II).

Identifier: PW:0002631
Parent terms: is a iron transport pathway
Evidence codes: ISO sequence orthology; TAS traceable author statement

Genes annotated directly (10):
- CYBRD1 (cytochrome b reductase 1): TAS PMID:25661197
- SLC39A8 (solute carrier family 39 member 8): TAS PMID:25661197; TAS PMID:26725301
- TFRC (transferrin receptor): TAS PMID:25661197
- SLC39A14 (solute carrier family 39 member 14): TAS PMID:25661197; TAS PMID:26725301
- PRNP (prion protein (Kanno blood group)): TAS PMID:26725301
- SLC11A2 (solute carrier family 11 member 2): TAS PMID:25661197
- STEAP3 (STEAP3 metalloreductase): TAS PMID:25661197
- SLC25A37 (solute carrier family 25 member 37): TAS PMID:25661197
- SLC25A28 (solute carrier family 25 member 28): TAS PMID:25661197
- TF (transferrin): ISO PMID:25661197
